Cell type: Tumor‐associated macrophage (TAM), Stomach, Gastrointestinal stromal tumor
Species: Mus musculus
Database: CellMarker 2.0
Papers: Oncogenic kinase inhibition limits Batf3-dependent dendritic cell development and antitumor immunity. The Journal of experimental medicine 2019 (PMID 31000683)
Tissue: Stomach
Condition: Gastrointestinal stromal tumor

Marker genes (1):
- Adgre1 (adhesion G protein-coupled receptor E1): reported as F4/80; experiment (PMID 31000683)
